Organism: Mus musculus
Source: miEAA, GO Annotations indirect mature

microRNAs (3):
- mmu-miR-3471
- mmu-miR-703
- mmu-miR-9-5p

microRNA set: tRNA 3'-end processing (GO:0042780)
